# decreased neuron apoptosis

Organism: Mus musculus
Source: Mouse Genome Informatics, Mammalian Phenotype annotations of single-gene genotypes

decrease in the number of neurons undergoing programmed cell death

Genes whose perturbation gives this phenotype (38):
- Apaf1 (apoptotic peptidase activating factor 1): Apaf1<tm1Her>/Apaf1<tm1Her> PMID:10656767; Apaf1<Gt(IRESBetageo)XIX18Pgr>/Apaf1<Gt(IRESBetageo)XIX18Pgr> PMID:16917506; Apaf1<fog>/Apaf1<tm1Mak> PMID:18256270; 1 more
- Bax (BCL2-associated X protein): Bax<tm1Sjk>/Bax<tm1Sjk> PMID:8816704; Bax<tm1Dlo>/Bax<tm1Dlo> PMID:11150333; Bax<tm1Ofxa>/Bax<tm1Ofxa> PMID:10744634
- Casp3 (caspase 3): Casp3<tm1Dsp>/Casp3<tm1Dsp> PMID:15156583
- Casp9 (caspase 9): Casp9<tm1Flv>/Casp9<tm1Flv> PMID:15156583; Casp9<tm1Mak>/Casp9<tm1Mak> PMID:9708736
- Dapk1 (death associated protein kinase 1): Dapk1<Gt(IST12766D5)Tigm>/Dapk1<Gt(IST12766D5)Tigm> PMID:20141836
- Ddit3 (DNA-damage inducible transcript 3): Ddit3<tm1Aki>/Ddit3<tm1Aki> PMID:16716308
- Egln3 (egl-9 family hypoxia-inducible factor 3): Egln3<tm1Pjr>/Egln3<tm1Pjr> PMID:18332118
- Fas (Fas cell surface death receptor): Fas<lpr>/Fas<lpr> PMID:11567045
- Fasl (Fas ligand): Fasl<gld>/Fasl<gld> PMID:11567045
- Fgf8 (fibroblast growth factor 8): Fgf8<tm1.1Mrt>/Fgf8<tm1.4Mrt> PMID:12574514
- H2bc21 (H2B clustered histone 21): H2bc21<tm1Dlc>/H2bc21<tm1Dlc> PMID:23240083
- Hif1a (hypoxia inducible factor 1, alpha subunit): Hif1a<tm1Rsjo>/Hif1a<+> PMID:15843612
- Hipk2 (homeodomain interacting protein kinase 2): Hipk2<tm1Ejh>/Hipk2<tm1Ejh> PMID:17159989
- Hrk (harakiri, BCL2 interacting protein (contains only BH3 domain)): Hrk<tm1Nnz>/Hrk<tm1Nnz> PMID:15084651; Hrk<tm1Ast>/Hrk<tm1Ast> PMID:17535852
- Maged1 (MAGE family member D1): Maged1<tm1.1Urfm>/Maged1<tm1.1Urfm> PMID:18772898
- Map3k12 (mitogen-activated protein kinase kinase kinase 12): Map3k12<tm1.1Lewc>/Map3k12<tm1.1Lewc> PMID:21893599
- Mapk10 (mitogen-activated protein kinase 10): Mapk10<tm1Flv>/Mapk10<tm1Flv> PMID:11567045
- Mapt (microtubule-associated protein tau): Mapt<tm2.1(RHOA*)Klt>/Mapt<+> PMID:20335457
- Mir326 (microRNA 326): Mir326<em1Qiuj>/Mir326<em1Qiuj> PMID:38909535
- Mmp9 (matrix metallopeptidase 9): Mmp9<tm1Tvu>/Mmp9<tm1Tvu> PMID:15699164
- Ndrg2 (N-myc downstream regulated gene 2): Ndrg2<tm1.1Hori>/Ndrg2<tm1.1Hori> PMID:24697507
- Ngfr (nerve growth factor receptor (TNFR superfamily, member 16)): Ngfr<tm1Jae>/Ngfr<tm1Jae> PMID:10995552
- Nox4 (NADPH oxidase 4): Nox4<tm1.1Hwsc>/Nox4<tm1.1Hwsc> PMID:20877715
- Ntf5 (neurotrophin 5): Ntf5<tm1Jae>/Ntf5<tm1Jae> PMID:10995552
- Panx1 (pannexin 1): Panx1<tm1.1Vshe>/Panx1<tm1.1Vshe> PMID:22384122
- Parp1 (poly (ADP-ribose) polymerase family, member 1): Parp1<tm1Zqw>/Parp1<tm1Zqw> PMID:11097843; Parp1<tm1Zqw>/Parp1<tm1Zqw> PMID:15699164
- Perp (PERP, TP53 apoptosis effector): Perp<tm1Att>/Perp<tm1Att> PMID:14614825
- Rapgef3 (Rap guanine nucleotide exchange factor (GEF) 3): Rapgef3<tm1Utak>/Rapgef3<tm1Utak> PMID:20516079
- Ret (ret proto-oncogene): Ret<tm3.1(Bcl2l1)Heno>/Ret<+> PMID:20392943
- Sarm1 (sterile alpha and HEAT/Armadillo motif containing 1): Sarm1<tm1.1Diam>/Sarm1<tm1.1Diam> PMID:23499490
- Stim2 (stromal interaction molecule 2): Stim2<tm1Beni>/Stim2<tm1Beni> PMID:19843959
- Tgfb3 (transforming growth factor, beta 3): Tgfb3<tm1Doe>/Tgfb3<tm1Doe> PMID:17159989
- Tlr2 (toll-like receptor 2): Tlr2<tm1Kir>/Tlr2<tm1Kir> PMID:17693552
- Tlr4 (toll-like receptor 4): Tlr4<Lps-d>/Tlr4<Lps-d> PMID:17693552
- Trp53 (transformation related protein 53): Trp53<tm1Brd>/Trp53<tm1Brd> PMID:11150333; Trp53<tm1Brd>/Trp53<+> PMID:11150333
- Ube2k (ubiquitin-conjugating enzyme E2K): Ube2k<Gt(XK109)Byg>/Ube2k<Gt(XK109)Byg> PMID:18710920; Ube2k<Gt(XK109)Byg>/Ube2k<+> PMID:18710920
- Ucp2 (uncoupling protein 2 (mitochondrial, proton carrier)): Ucp2<tm1Rcq>/Ucp2<tm1Rcq> PMID:15147521
- Unc5a (unc-5 netrin receptor A): Unc5a<tm1Lhck>/Unc5a<tm1Lhck> PMID:16829956

Further genes annotated to more specific terms (32):
Aifm1 Bag6 Casp12 Casp6 Ccl2 Dffa Faf1 Fmc1 Gpr37 Grin1 Grm2 Jun Maob Mapk8ip1 Mutyh Nos1 Pla2g4a Plg Ppp1r9b Ptgs2 Rasd1 Slc6a3 Snca Sncg Spp1
Srr Stat1 Surf1 Tmem175 Tnfrsf1a Tnfrsf1b Trpc5

Identifier: MP:0003204
Synonyms: decreased neuronal apoptosis; reduced neuronal apoptosis
Parent terms: is a abnormal neuron apoptosis; is a decreased apoptosis
Child terms with annotated genes: decreased susceptibility to neuronal excitotoxicity (34)
